Transcription factor: ZNF347 (zinc finger protein 347)
Species: Homo sapiens
Database: ChEA3 tissue library, breast
Content: genes co-expressed with the factor in samples of this tissue

Co-expressed genes (300):
RP11-10O17.1 SAG TRPM6 RP11-307A17.2 CA5A HYDIN MOGAT3 ZNF383 MPLKIP CDHR4 FAM47E ZNF850 WDR31 CTD-2521M24.4 DCDC1 PCDHGA6 ZNF556 LRRC57 USP9YP3 NPHP1 ZNF713 RP11-169L17.3 LCN15 TMEM236 INGX
CFAP221 DHODH NMNAT1 GALR1 RP11-570L14.1 MCF2L2 ACBD7 ZNF716 ZNF793 C2orf81 RP11-77H9.1 ZNF665 IDO2 RILPL2 KCNN2 CRPPA DPY19L2P2 RNF125 RP11-308D16.2 SYT5 HYKK ZNF829 ATP1A4 MTO1 S100PBP
CHRNA7 C5AR2 CA6 METTL2B DRAXIN BNIP3P28 XPNPEP3 ZNF891 RPS6KA5 UNC13C SLC35E3 SLC4A5 ZNF506 UPB1 HINFP SNX29P2 CNKSR3 BX004987.1 RP11-266L9.1 CHST6 SERPINA10 SMIM31 HAP1 CYB5R5 AL354828.2
SLC36A2 HYAL4 CHST12 RP11-58E21.1 SULT1C5P AP006285.1 AP006285.2 RP11-74M13.4 TCF23 EIF1AY GPR82 RP11-111M22.2 ZNF554 LRRTM4 NQO2 TMC2 SEC14L6 XKR4 ZKSCAN3 TMEM266 AC156455.2 OPRD1 GTF2IP7 ISLR2 RP11-124D2.7
ZNF321P MED9 ZNF470 ZNF283 RP11-266I3.1 MORN3 NPFFR1 OR7D2 GABPB2 THAP6 ABRAXAS1 RP11-455G16.1 ZBTB8B CYP3A5 OLA1P3 ZNF844 PSPN ZNF674 TSPAN10 CYP4V2 GEMIN6 RP3-403A15.5 WDR93 ATCAY RP11-2I17.1
NOS1 LRMDA HELB ZNF439 RP11-15G8.1 EFCAB11 RP1-296G17.3 TOGARAM2 C2orf92 MEIOC MTCO1P25 CRX AKR1B10P2 PPP5D1P ACOT11 GTF2IRD2 RPL7L1P10 PLCXD1 DNAL1 PLA2G4C FBXO48 ZNF8 KLRD1 ZNF766 SRGAP3
CTD-3088G3.8 TRMT9B CCDC30 SMYD4 ZNF774 FRMPD1 SCAI CTC-281F24.3 YIPF4 KCNE3 CIBAR1P2 PDE10A AL354828.1 C2CD3 OR51E2 NANOG PRR19 CTB-50L17.14 TREML2 ZNF2 DACT3 AC111200.2 TRIM73 PKD1L2 PAAF1
ZFP14 HLA-L ZNF605 AP4S1 AICDA CCDC125 LCTL ZNF765 ZNF677 CCL16 C17orf75 UQCRHL MTRFR RP11-44F14.1 FAM221A ASPA TCEANC2 ATP6V0A2 RASEF DLEU1 RP11-586D19.1 MIXL1 HUNK METTL22 MTND4P30
CLNK ALG11 ZNF726 CCDC81 AC016712.1 IZUMO1 SLC27A5 ZNF154 LRRC37A9P ZNF225 CCR4 LAIR1 ZNF583 MRLN USP17L22 TSLIG3C MITD1 LYRM4 FGF13 MSANTD1 ORAI2 ZNF483 DAPK2 RP11-44D5.1 SLC26A8
CYP17A1 SULT1C2 AGO3 RP11-744K17.8 FAM153B NIBAN3 CASP16P HMGB1P8 ZNF788P ZSCAN22 LRIG2 AC008072.1 ZNF445 SPATA31B1P SLC25A16 ZNF345 CCDC62 LHFPL5 GUSBP5 RP1-217P22.2 MAST1 HYDIN2 IGFL4 ZNF667 SOX6
ZBTB8A LRRC34 FCRL2 C4BPB SLC19A4P ZNF366 RP5-1063M23.3 ZNF568 SULT1B1 AC010287.1 ZBTB25 OTOA TMEM116 STMND1 AL049794.1 SLC47A1 DNAI4 TMEM192 ZNF826P TMEM91 EYA3 OPA3 TYW5 CRYBB2P1 ZNF490
RBM23 DNAH9 TSSC2 IRAK1BP1 MROH5 PEAK1 KSR2 PEX26 ROCK1P1 KRTAP11-1 RP11-805L22.2 ZNF670-ZNF695 RILPL1 INO80C CTD-2245F17.3 ZNF430 AC025335.1 BCL2L14 SBF2 CNR2 KCNG4 WTIP PNPT1 TERB1 FAAP24
